Disease: Toe-walking gait
Species: Homo sapiens
Database: DisGeNET, all sources
UMLS: C0427144
Class: Finding

Score 0.1 to 0.3 (50):
- ARSA (arylsulfatase A)
- CAPN3 (calpain 3)
- CHAT (choline O-acetyltransferase)
- COL6A1 (collagen type VI alpha 1 chain)
- COL13A1 (collagen type XIII alpha 1 chain)
- DMD (dystrophin)
- EMD (emerin)
- FBN1 (fibrillin 1)
- FKTN (fukutin)
- FHL1 (four and a half LIM domains 1)
- B4GALNT1 (beta-1,4-N-acetyl-galactosaminyltransferase 1)
- GJB1 (gap junction protein beta 1)
- HADHA (hydroxyacyl-CoA dehydrogenase trifunctional multienzyme complex subunit alpha)
- HADHB (hydroxyacyl-CoA dehydrogenase trifunctional multienzyme complex subunit beta)
- LMNA (lamin A/C)
- MYO9A (myosin IXA)
- PSAP (prosaposin)
- ALDH18A1 (aldehyde dehydrogenase 18 family member A1)
- SGCA (sarcoglycan alpha)
- SLC18A3 (solute carrier family 18 member A3)
- SLC25A1 (solute carrier family 25 member 1)
- SNAP25 (synaptosome associated protein 25)
- VAMP1 (vesicle associated membrane protein 1)
- TPM2 (tropomyosin 2)
- TPM3 (tropomyosin 3)
- DYSF (dysferlin)
- AIFM1 (apoptosis inducing factor mitochondria associated 1)
- KMT2B (lysine methyltransferase 2B)
- POMT1 (protein O-mannosyltransferase 1)
- TLK2 (tousled like kinase 2)
- ERLIN2 (ER lipid raft associated 2)
- SYNE2 (spectrin repeat containing nuclear envelope protein 2)
- BICD2 (BICD cargo adaptor 2)
- SYNE1 (spectrin repeat containing nuclear envelope protein 1)
- PNPLA8 (patatin like domain 8, phospholipase A2)
- ATL1 (atlastin GTPase 1)
- INPP5K (inositol polyphosphate-5-phosphatase K)
- ALS2 (alsin Rho guanine nucleotide exchange factor ALS2)
- SLC5A7 (solute carrier family 5 member 7)
- FKRP (fukutin related protein)
- TMEM43 (transmembrane protein 43)
- PANK2 (pantothenate kinase 2)
- COASY (Coenzyme A synthase)
- MYPN (myopalladin)
- LRSAM1 (leucine rich repeat and sterile alpha motif containing 1)
- CYP2U1 (cytochrome P450 family 2 subfamily U member 1)
- SYT2 (synaptotagmin 2)
- KY (kyphoscoliosis peptidase)
- AGRN (agrin)
- CRPPA (CDP-L-ribitol pyrophosphorylase A)
